negative regulation of cardiac muscle cell apoptotic process (GO:0010667)
Homo sapiens, miEAA, GO Annotations indirect mature

microRNAs (141):
hsa-let-7a-3p hsa-let-7b-3p hsa-let-7e-5p hsa-let-7f-1-3p hsa-miR-1-3p hsa-miR-1207-5p hsa-miR-1229-3p hsa-miR-124-3p hsa-miR-1249-5p hsa-miR-1324 hsa-miR-1343-5p hsa-miR-139-3p hsa-miR-148b-5p hsa-miR-1538 hsa-miR-17-5p hsa-miR-185-3p hsa-miR-1908-5p hsa-miR-1914-3p hsa-miR-1914-5p hsa-miR-194-3p hsa-miR-200b-3p hsa-miR-200c-3p hsa-miR-25-3p hsa-miR-26a-5p hsa-miR-26b-5p
hsa-miR-299-3p hsa-miR-300 hsa-miR-30a-5p hsa-miR-3126-5p hsa-miR-3144-5p hsa-miR-3150a-3p hsa-miR-3151-5p hsa-miR-3154 hsa-miR-3166 hsa-miR-3175 hsa-miR-3191-3p hsa-miR-320a-3p hsa-miR-320b hsa-miR-320c hsa-miR-320d hsa-miR-324-3p hsa-miR-324-5p hsa-miR-335-5p hsa-miR-338-5p hsa-miR-34a-5p hsa-miR-3622b-5p hsa-miR-3714 hsa-miR-381-3p hsa-miR-383-5p hsa-miR-4253
hsa-miR-4278 hsa-miR-4283 hsa-miR-4291 hsa-miR-4310 hsa-miR-4429 hsa-miR-4443 hsa-miR-4447 hsa-miR-4456 hsa-miR-4468 hsa-miR-4472 hsa-miR-4489 hsa-miR-4492 hsa-miR-4493 hsa-miR-4498 hsa-miR-4505 hsa-miR-4651 hsa-miR-4652-5p hsa-miR-4654 hsa-miR-4666a-3p hsa-miR-4666b hsa-miR-4667-5p hsa-miR-4700-5p hsa-miR-4716-3p hsa-miR-4723-5p hsa-miR-4731-5p
hsa-miR-4745-3p hsa-miR-4747-3p hsa-miR-4747-5p hsa-miR-4761-3p hsa-miR-4763-3p hsa-miR-4769-5p hsa-miR-483-5p hsa-miR-491-5p hsa-miR-5001-5p hsa-miR-5195-5p hsa-miR-5196-5p hsa-miR-541-3p hsa-miR-555 hsa-miR-5698 hsa-miR-5787 hsa-miR-592 hsa-miR-597-5p hsa-miR-605-3p hsa-miR-608 hsa-miR-6081 hsa-miR-6126 hsa-miR-6132 hsa-miR-615-3p hsa-miR-6515-5p hsa-miR-654-5p
hsa-miR-663a hsa-miR-6742-5p hsa-miR-6756-5p hsa-miR-6763-5p hsa-miR-6766-5p hsa-miR-6769a-5p hsa-miR-6769b-5p hsa-miR-6777-5p hsa-miR-6782-5p hsa-miR-6787-5p hsa-miR-6789-5p hsa-miR-6794-5p hsa-miR-6796-5p hsa-miR-6797-5p hsa-miR-6808-5p hsa-miR-6810-5p hsa-miR-6820-5p hsa-miR-6824-5p hsa-miR-6825-5p hsa-miR-6836-5p hsa-miR-6862-5p hsa-miR-6870-5p hsa-miR-6873-5p hsa-miR-6874-3p hsa-miR-6875-5p
hsa-miR-6881-5p hsa-miR-6889-5p hsa-miR-6893-5p hsa-miR-7111-5p hsa-miR-7157-5p hsa-miR-759 hsa-miR-762 hsa-miR-7845-5p hsa-miR-7850-5p hsa-miR-8089 hsa-miR-9-3p hsa-miR-92a-2-5p hsa-miR-92b-3p hsa-miR-939-5p hsa-miR-940 hsa-miR-98-3p
